Gene set: regulation of centrosome cycle (GO:0046605)
Species: Caenorhabditis elegans
Database: WormEnrichr library GO Biological Process 2018
Set type: genes annotated to a Gene Ontology biological process

Genes (14):
- atx-2 (Ataxin-2 homolog;Sm domain-containing protein)
- szy-20 (SUZ domain-containing protein;Suppressor of zyg-1 protein 20)
- rec-8 (Meiotic recombination protein rec-8)
- sun-1 (Sun domain-containing protein 1)
- gen-1 (GEN1 Holliday junction resolvase homolog)
- szy-2 (Protein phosphatase inhibitor 2)
- zyg-1 (putative serine/threonine-protein kinase zyg-1)
- htp-1 (HORMA domain-containing protein)
- htp-2 (HORMA domain-containing protein)
- efa-6 (Exchange factor for Arf-6)
- xpg-1 (XPG (Xeroderma Pigmentosum group G) DNA repair gene homolog)
- szy-4 (Suppressor of ZYg-1)
- him-3 (HORMA domain-containing protein)
- sep-1 (Separin homolog sep-1)
